Regulon: HSFA6B binding targets
Species: Arabidopsis thaliana
Database: Plant Cistrome DAP-seq (O'Malley et al. 2016)
Family: HSF
Product: heat shock transcription factor A6B
GEO sample: GSM1925352
Assay: DAP-seq on PCR-amplified, unmethylated leaf genomic DNA
Peaks: 8977
Target rule: peak summit from 1,000 bp upstream to 200 bp downstream of the gene start

Genes with a peak near their start (2518):
5-FCL, A7, AAC3, AARE, ABCA4, ABCB20, ABCB21, ABCC1, ABCE3, ABCF2, ABCG6, ABCI11, ABCI17, ABI1, ABP1, ACA8, ACHT4, ACR12, ACT3, ACT7, ADS1, AE7, AGAL1, AGD4, AGD6,
AGL16, AGL51, AGL94, AGO1, AGO2, AGP12, AGP19, AGP21, AIG2, AKR2, AKR4C11, AKR4C8, ALDH3I1, ALMT12, ALMT9, ALPHA-SNAP2, ALY4, ANNAT3, ANNAT8, ANX2, AOP1, AOR, APC7, APL3, APP1,
APR3, APX2, APY1, AR192, ARC6, ARD1, ARF13, ARF1A1C, ARFA1E, ARL2, ARLA1A, ARP2, ASG1, ASG2, ASG4, ASIL1, ASN2, ASN3, AT-HSFA7B, AT-HSFB2B, AT1G01450, AT1G01910, AT1G01920, AT1G02290, AT1G02300,
AT1G02420, AT1G02620, AT1G02813, AT1G02816, AT1G02890, AT1G02952, AT1G03070, AT1G03140, AT1G03150, AT1G03280, AT1G03640, AT1G04140, AT1G04300, AT1G04420, AT1G04570, AT1G04645, AT1G04684, AT1G05205, AT1G05210, AT1G05220, AT1G05410, AT1G05430, AT1G05562, AT1G05894, AT1G06020,
AT1G06070, AT1G06810, AT1G06923, AT1G07190, AT1G07330, AT1G07400, AT1G07500, AT1G07730, AT1G08040, AT1G08110, AT1G08400, AT1G08530, AT1G08900, AT1G08910, AT1G08985, AT1G09110, AT1G09150, AT1G09360, AT1G09910, AT1G10040, AT1G10330, AT1G10340, AT1G10380, AT1G10417, AT1G10682,
AT1G10717, AT1G11100, AT1G11110, AT1G11320, AT1G11560, AT1G11660, AT1G11730, AT1G11990, AT1G12064, AT1G12411, AT1G12540, AT1G12790, AT1G12845, AT1G12850, AT1G12855, AT1G12870, AT1G13340, AT1G13350, AT1G13360, AT1G13448, AT1G13640, AT1G13850, AT1G13920, AT1G14070, AT1G14120,
AT1G14200, AT1G14205, AT1G14300, AT1G14549, AT1G14550, AT1G14650, AT1G14910, AT1G15260, AT1G15405, AT1G15970, AT1G16040, AT1G16080, AT1G16230, AT1G16635, AT1G16640, AT1G16840, AT1G17030, AT1G17400, AT1G18060, AT1G18170, AT1G18265, AT1G18910, AT1G19040, AT1G19110, AT1G19140,
AT1G19210, AT1G19390, AT1G19400, AT1G19450, AT1G19485, AT1G19500, AT1G19715, AT1G19750, AT1G20220, AT1G20225, AT1G20240, AT1G20400, AT1G20405, AT1G20430, AT1G20460, AT1G20520, AT1G20640, AT1G20750, AT1G20760, AT1G20816, AT1G20920, AT1G21050, AT1G21281, AT1G21340, AT1G21350,
AT1G21550, AT1G21560, AT1G21722, AT1G21770, AT1G22110, AT1G22190, AT1G22200, AT1G22270, AT1G22767, AT1G22830, AT1G22870, AT1G22950, AT1G22960, AT1G23030, AT1G23040, AT1G23160, AT1G23350, AT1G23650, AT1G23660, AT1G23750, AT1G23830, AT1G24030, AT1G24050, AT1G24420, AT1G24580,
AT1G25460, AT1G26270, AT1G26300, AT1G26660, AT1G26730, AT1G26740, AT1G26800, AT1G26900, AT1G27090, AT1G27135, AT1G27410, AT1G27480, AT1G27570, AT1G27610, AT1G27620, AT1G27752, AT1G28100, AT1G28190, AT1G28306, AT1G28510, AT1G29030, AT1G29040, AT1G29200, AT1G29210, AT1G29250,
AT1G29480, AT1G29580, AT1G29660, AT1G29730, AT1G29810, AT1G29820, AT1G29960, AT1G30070, AT1G30430, AT1G30475, AT1G31080, AT1G31130, AT1G31150, AT1G31335, AT1G31485, AT1G31790, AT1G32375, AT1G32610, AT1G32620, AT1G32670, AT1G32730, AT1G32920, AT1G32928, AT1G33230, AT1G33250,
AT1G33490, AT1G33500, AT1G33680, AT1G33925, AT1G33950, AT1G34041, AT1G34047, AT1G34070, AT1G34419, AT1G34420, AT1G35660, AT1G35780, AT1G35880, AT1G36230, AT1G36240, AT1G37000, AT1G38790, AT1G41820, AT1G42710, AT1G44414, AT1G44608, AT1G45242, AT1G45244, AT1G45246, AT1G45332,
AT1G45403, AT1G45545, AT1G47410, AT1G47570, AT1G48095, AT1G48100, AT1G48190, AT1G48195, AT1G48220, AT1G48450, AT1G48460, AT1G48570, AT1G48840, AT1G49220, AT1G49250, AT1G49790, AT1G50140, AT1G50220, AT1G50270, AT1G50740, AT1G50770, AT1G50780, AT1G51020, AT1G51110, AT1G51320,
AT1G51340, AT1G51560, AT1G51990, AT1G52060, AT1G52350, AT1G52360, AT1G52540, AT1G52550, AT1G52560, AT1G52590, AT1G52630, AT1G52670, AT1G52820, AT1G52825, AT1G52860, AT1G52870, AT1G53050, AT1G53540, AT1G53770, AT1G53930, AT1G54050, AT1G54215, AT1G55170, AT1G55200, AT1G55230,
AT1G55290, AT1G55340, AT1G55530, AT1G55535, AT1G55625, AT1G55660, AT1G55800, AT1G56100, AT1G56145, AT1G56270, AT1G56555, AT1G56700, AT1G57613, AT1G57650, AT1G57860, AT1G58170, AT1G59675, AT1G59725, AT1G59860, AT1G59910, AT1G60783, AT1G60970, AT1G61097, AT1G61150, AT1G61190,
AT1G61370, AT1G61640, AT1G61740, AT1G61780, AT1G62010, AT1G62085, AT1G62290, AT1G62510, AT1G62730, AT1G62850, AT1G62950, AT1G63250, AT1G63660, AT1G63840, AT1G64260, AT1G64470, AT1G64490, AT1G64500, AT1G65050, AT1G65090, AT1G65190, AT1G65220, AT1G65230, AT1G65295, AT1G65490,
AT1G66060, AT1G66080, AT1G66090, AT1G66245, AT1G66300, AT1G66500, AT1G66510, AT1G66553, AT1G66650, AT1G66940, AT1G67000, AT1G67150, AT1G67360, AT1G67365, AT1G67450, AT1G67470, AT1G67690, AT1G67785, AT1G67910, AT1G67920, AT1G68300, AT1G68630, AT1G68700, AT1G68930, AT1G69030,
AT1G69250, AT1G69330, AT1G69350, AT1G69460, AT1G69470, AT1G69630, AT1G69660, AT1G70209, AT1G70810, AT1G70949, AT1G71000, AT1G71470, AT1G71700, AT1G71810, AT1G71980, AT1G72100, AT1G72190, AT1G72490, AT1G72540, AT1G72660, AT1G72810, AT1G72960, AT1G73040, AT1G73320, AT1G73380,
AT1G73480, AT1G73560, AT1G73750, AT1G73900, AT1G73980, AT1G74130, AT1G74240, AT1G74320, AT1G74875, AT1G75340, AT1G75980, AT1G76190, AT1G76280, AT1G76480, AT1G76780, AT1G76840, AT1G76940, AT1G77030, AT1G77420, AT1G77550, AT1G77560, AT1G77570, AT1G77700, AT1G77880, AT1G78140,
AT1G78150, AT1G78210, AT1G78400, AT1G78550, AT1G78750, AT1G79060, AT1G79190, AT1G79390, AT1G79870, AT1G80000, AT1G80230, AT1G80520, AT1G80690, AT1G80700, AT1G80780, AT1G80850, AT1G80870, AT2G01023, AT2G01400, AT2G01600, AT2G01710, AT2G01740, AT2G02750, AT2G02780, AT2G02795,
AT2G02910, AT2G02970, AT2G03020, AT2G03550, AT2G03565, AT2G03770, AT2G04046, AT2G04520, AT2G04700, AT2G04845, AT2G04850, AT2G05645, AT2G06000, AT2G07687, AT2G08986, AT2G10020, AT2G12557, AT2G13273, AT2G13450, AT2G13630, AT2G14880, AT2G14900, AT2G15010, AT2G15292, AT2G15950,
AT2G16015, AT2G16460, AT2G16530, AT2G16535, AT2G16870, AT2G16890, AT2G17020, AT2G17030, AT2G17036, AT2G17043, AT2G17580, AT2G17845, AT2G17970, AT2G17975, AT2G18180, AT2G18190, AT2G18530, AT2G18630, AT2G18670, AT2G18720, AT2G18721, AT2G18780, AT2G18900, AT2G18917, AT2G18970,
AT2G19260, AT2G19280, AT2G19310, AT2G19582, AT2G20142, AT2G20550, AT2G20560, AT2G20930, AT2G20940, AT2G20950, AT2G21120, AT2G21200, AT2G21510, AT2G21530, AT2G21550, AT2G21810, AT2G21980, AT2G22241, AT2G23090, AT2G23093, AT2G23834, AT2G24040, AT2G24513, AT2G24650, AT2G24680,
AT2G25300, AT2G25320, AT2G25330, AT2G25355, AT2G25500, AT2G25510, AT2G25610, AT2G25770, AT2G25910, AT2G25920, AT2G26030, AT2G26600, AT2G26865, AT2G26970, AT2G27060, AT2G27200, AT2G27460, AT2G27580, AT2G28060, AT2G28105, AT2G28330, AT2G28605, AT2G29070, AT2G29360, AT2G29500,
AT2G29510, AT2G29600, AT2G29820, AT2G29870, AT2G29930, AT2G30000, AT2G30180, AT2G30300, AT2G30540, AT2G30550, AT2G30615, AT2G31100, AT2G31210, AT2G31215, AT2G31218, AT2G31480, AT2G31490, AT2G31620, AT2G32060, AT2G32140, AT2G32470, AT2G32630, AT2G32750, AT2G32820, AT2G32910,
AT2G33200, AT2G33205, AT2G33280, AT2G33300, AT2G33585, AT2G33655, AT2G33680, AT2G33735, AT2G34040, AT2G34300, AT2G34370, AT2G34450, AT2G34460, AT2G34840, AT2G35345, AT2G35360, AT2G35420, AT2G35450, AT2G35460, AT2G35585, AT2G35747, AT2G35750, AT2G36030, AT2G36355, AT2G36360,
AT2G36690, AT2G36810, AT2G36930, AT2G36940, AT2G37000, AT2G37220, AT2G37500, AT2G37800, AT2G38180, AT2G38350, AT2G38380, AT2G38600, AT2G38840, AT2G38900, AT2G39415, AT2G39420, AT2G39725, AT2G39855, AT2G39960, AT2G40290, AT2G40310, AT2G40360, AT2G41080, AT2G41160, AT2G41190,
AT2G41233, AT2G41415, AT2G41620, AT2G41910, AT2G42650, AT2G42670, AT2G42750, AT2G42940, AT2G43018, AT2G43200, AT2G43210, AT2G43370, AT2G43450, AT2G43500, AT2G43560, AT2G43620, AT2G43630, AT2G44020, AT2G44030, AT2G44200, AT2G44600, AT2G44670, AT2G45060, AT2G45500, AT2G45590,
AT2G46230, AT2G46600, AT2G46787, AT2G46810, AT2G46850, AT2G46915, AT2G47200, AT2G47210, AT2G47570, AT2G47710, AT2G47720, AT2G47740, AT2G47830, AT2G48060, AT3G01010, AT3G01060, AT3G01316, AT3G01360, AT3G01630, AT3G01660, AT3G01850, AT3G01860, AT3G01920, AT3G02360, AT3G02460,
AT3G02500, AT3G02560, AT3G02650, AT3G02832, AT3G02860, AT3G03060, AT3G03160, AT3G03240, AT3G03270, AT3G03320, AT3G03610, AT3G04000, AT3G04190, AT3G04220, AT3G04300, AT3G04525, AT3G04721, AT3G05327, AT3G05430, AT3G05550, AT3G05675, AT3G05741, AT3G05746, AT3G05835, AT3G06105,
AT3G06545, AT3G06970, AT3G07090, AT3G07150, AT3G07210, AT3G07568, AT3G07640, AT3G08600, AT3G08960, AT3G09020, AT3G09080, AT3G09085, AT3G09340, AT3G09380, AT3G09405, AT3G09430, AT3G09440, AT3G09450, AT3G09480, AT3G09500, AT3G09570, AT3G09750, AT3G09980, AT3G10020, AT3G10030,
AT3G10035, AT3G10210, AT3G10250, AT3G11385, AT3G11680, AT3G11770, AT3G11773, AT3G12050, AT3G12150, AT3G12190, AT3G12460, AT3G13140, AT3G13230, AT3G13410, AT3G13420, AT3G13430, AT3G13525, AT3G13680, AT3G13780, AT3G13900, AT3G14200, AT3G14740, AT3G14981, AT3G15040, AT3G15410,
AT3G15420, AT3G15460, AT3G15710, AT3G15750, AT3G15770, AT3G15890, AT3G15909, AT3G16230, AT3G16710, AT3G17020, AT3G17130, AT3G17155, AT3G17270, AT3G17350, AT3G17400, AT3G17800, AT3G18580, AT3G18779, AT3G18900, AT3G19120, AT3G19274, AT3G19520, AT3G19690, AT3G20180, AT3G20530,
AT3G20590, AT3G21000, AT3G21295, AT3G22022, AT3G22040, AT3G22090, AT3G22510, AT3G22910, AT3G23910, AT3G24260, AT3G24330, AT3G24480, AT3G24516, AT3G24542, AT3G25011, AT3G25013, AT3G25150, AT3G25580, AT3G25600, AT3G25680, AT3G25750, AT3G25910, AT3G26115, AT3G26130, AT3G26147,
AT3G26340, AT3G26430, AT3G26450, AT3G26510, AT3G26616, AT3G26670, AT3G26855, AT3G26890, AT3G26960, AT3G27150, AT3G27550, AT3G27555, AT3G27860, AT3G27910, AT3G27930, AT3G28370, AT3G28530, AT3G28870, AT3G29010, AT3G29095, AT3G30540, AT3G30705, AT3G41761, AT3G42155, AT3G43120,
AT3G43420, AT3G43500, AT3G43574, AT3G43623, AT3G43740, AT3G43750, AT3G43829, AT3G44140, AT3G44190, AT3G44400, AT3G44428, AT3G44430, AT3G44700, AT3G45200, AT3G45210, AT3G45242, AT3G45430, AT3G45440, AT3G45443, AT3G45450, AT3G45480, AT3G45810, AT3G45851, AT3G46070, AT3G46360,
AT3G46390, AT3G46585, AT3G46650, AT3G46720, AT3G46750, AT3G46760, AT3G46770, AT3G47070, AT3G47543, AT3G47550, AT3G48070, AT3G48195, AT3G48220, AT3G48237, AT3G48240, AT3G48400, AT3G48540, AT3G48900, AT3G49320, AT3G49330, AT3G49340, AT3G49720, AT3G50520, AT3G50560, AT3G50620,
AT3G50690, AT3G50695, AT3G50825, AT3G50845, AT3G50860, AT3G50940, AT3G51320, AT3G51730, AT3G52130, AT3G52240, AT3G52480, AT3G52710, AT3G53220, AT3G53550, AT3G53600, AT3G53830, AT3G53840, AT3G53960, AT3G54580, AT3G54940, AT3G54970, AT3G54980, AT3G55240, AT3G55570, AT3G55573,
AT3G55646, AT3G55700, AT3G55710, AT3G55795, AT3G55900, AT3G55910, AT3G56200, AT3G56550, AT3G56590, AT3G56680, AT3G56720, AT3G56740, AT3G57220, AT3G57480, AT3G57780, AT3G57810, AT3G57880, AT3G57958, AT3G57960, AT3G58150, AT3G58193, AT3G58196, AT3G58240, AT3G58280, AT3G58820,
AT3G59290, AT3G59930, AT3G59980, AT3G60180, AT3G60210, AT3G60710, AT3G61010, AT3G61100, AT3G61105, AT3G61111, AT3G61210, AT3G61340, AT3G61389, AT3G61390, AT3G61420, AT3G62010, AT3G62070, AT3G62260, AT3G62280, AT3G62285, AT3G62360, AT3G62450, AT3G63340, AT4G00170, AT4G00342,
AT4G00390, AT4G00905, AT4G01030, AT4G01210, AT4G01310, AT4G01610, AT4G02140, AT4G02230, AT4G02425, AT4G02465, AT4G02480, AT4G02660, AT4G02740, AT4G02900, AT4G02910, AT4G02920, AT4G02930, AT4G03040, AT4G03100, AT4G03115, AT4G03120, AT4G03250, AT4G03610, AT4G03635, AT4G04260,
AT4G04340, AT4G04614, AT4G04690, AT4G05240, AT4G05430, AT4G05631, AT4G06479, AT4G06490, AT4G08097, AT4G08210, AT4G08230, AT4G08267, AT4G08270, AT4G08310, AT4G08869, AT4G08910, AT4G09150, AT4G09530, AT4G09560, AT4G09770, AT4G09775, AT4G09920, AT4G10000, AT4G10170, AT4G10330,
AT4G10410, AT4G10420, AT4G11100, AT4G11160, AT4G11211, AT4G11450, AT4G11560, AT4G11570, AT4G12240, AT4G12405, AT4G12410, AT4G12540, AT4G12690, AT4G12950, AT4G13070, AT4G13170, AT4G13490, AT4G13550, AT4G13600, AT4G13615, AT4G13820, AT4G14260, AT4G14270, AT4G14272, AT4G14290,
AT4G14300, AT4G14370, AT4G14740, AT4G14819, AT4G15420, AT4G15545, AT4G15660, AT4G15670, AT4G15690, AT4G15790, AT4G15930, AT4G16008, AT4G16140, AT4G16442, AT4G16460, AT4G16550, AT4G16745, AT4G16930, AT4G17250, AT4G17420, AT4G17505, AT4G17585, AT4G17616, AT4G17740, AT4G18080,
AT4G18090, AT4G18220, AT4G18450, AT4G19045, AT4G19070, AT4G19160, AT4G19370, AT4G19430, AT4G19620, AT4G19760, AT4G20030, AT4G20160, AT4G20210, AT4G20420, AT4G21010, AT4G21020, AT4G21110, AT4G21310, AT4G21445, AT4G21450, AT4G21700, AT4G21820, AT4G22000, AT4G22350, AT4G22360,
AT4G22635, AT4G22740, AT4G22760, AT4G23380, AT4G23460, AT4G23470, AT4G23493, AT4G23620, AT4G23680, AT4G23880, AT4G23915, AT4G24160, AT4G25370, AT4G25390, AT4G25550, AT4G25730, AT4G26060, AT4G26180, AT4G26350, AT4G26385, AT4G26390, AT4G26790, AT4G26990, AT4G27360, AT4G27380,
AT4G27652, AT4G27657, AT4G27885, AT4G27890, AT4G28100, AT4G28430, AT4G28480, AT4G28740, AT4G28870, AT4G29070, AT4G29770, AT4G29850, AT4G29905, AT4G29980, AT4G30460, AT4G30490, AT4G30500, AT4G30650, AT4G30660, AT4G30845, AT4G30940, AT4G31060, AT4G31230, AT4G31490, AT4G31510,
AT4G31620, AT4G31805, AT4G32230, AT4G32272, AT4G32530, AT4G32580, AT4G32590, AT4G32610, AT4G33180, AT4G33490, AT4G33550, AT4G33660, AT4G33666, AT4G33670, AT4G33810, AT4G33905, AT4G33980, AT4G33985, AT4G34290, AT4G34420, AT4G34560, AT4G35025, AT4G35070, AT4G35220, AT4G35810,
AT4G36430, AT4G36648, AT4G36988, AT4G37022, AT4G37409, AT4G37420, AT4G37560, AT4G37660, AT4G38060, AT4G38500, AT4G38552, AT4G38560, AT4G39020, AT4G39230, AT4G39235, AT4G39290, AT4G39300, AT4G39361, AT4G39363, AT4G39364, AT4G39366, AT4G39520, AT4G39675, AT4G39870, AT4G39925,
AT5G01260, AT5G01350, AT5G01390, AT5G02060, AT5G02070, AT5G02080, AT5G02240, AT5G02385, AT5G02430, AT5G02450, AT5G02811, AT5G02830, AT5G03285, AT5G03345, AT5G03370, AT5G03435, AT5G03460, AT5G03560, AT5G03600, AT5G03705, AT5G03710, AT5G03900, AT5G04267, AT5G04380, AT5G04610,
AT5G04670, AT5G04750, AT5G04840, AT5G05520, AT5G05710, AT5G05820, AT5G05830, AT5G05990, AT5G06030, AT5G06130, AT5G06550, AT5G06570, AT5G06580, AT5G06790, AT5G07650, AT5G07970, AT5G08391, AT5G08415, AT5G08420, AT5G08460, AT5G08540, AT5G09655, AT5G09890, AT5G09910, AT5G09940,
AT5G09960, AT5G10060, AT5G10200, AT5G10320, AT5G10340, AT5G10690, AT5G10695, AT5G10780, AT5G10800, AT5G10880, AT5G11027, AT5G11140, AT5G11330, AT5G11340, AT5G11410, AT5G11412, AT5G11420, AT5G11500, AT5G11680, AT5G11810, AT5G12000, AT5G12040, AT5G12090, AT5G12110, AT5G12400,
AT5G12900, AT5G13130, AT5G13200, AT5G13410, AT5G13880, AT5G13890, AT5G13920, AT5G14011, AT5G14020, AT5G14030, AT5G14050, AT5G14210, AT5G14330, AT5G14430, AT5G14550, AT5G14560, AT5G14600, AT5G14602, AT5G15480, AT5G15550, AT5G15805, AT5G15810, AT5G15940, AT5G16160, AT5G16170,
AT5G16550, AT5G16610, AT5G17190, AT5G17340, AT5G17360, AT5G17410, AT5G18037, AT5G18040, AT5G18065, AT5G18130, AT5G18340, AT5G18420, AT5G18475, AT5G18900, AT5G18970, AT5G19130, AT5G19270, AT5G19480, AT5G19729, AT5G19840, AT5G19870, AT5G19875, AT5G19920, AT5G20165, AT5G20580,
AT5G20736, AT5G20820, AT5G21020, AT5G21222, AT5G22310, AT5G22340, AT5G22390, AT5G22600, AT5G22610, AT5G22670, AT5G22720, AT5G23170, AT5G23180, AT5G23350, AT5G23380, AT5G23480, AT5G23490, AT5G23930, AT5G24240, AT5G24313, AT5G24340, AT5G24593, AT5G24740, AT5G25100, AT5G25280,
AT5G25415, AT5G25440, AT5G25450, AT5G25510, AT5G25520, AT5G25770, AT5G25840, AT5G25930, AT5G25990, AT5G26060, AT5G26070, AT5G26640, AT5G26730, AT5G26749, AT5G27395, AT5G27470, AT5G27550, AT5G28262, AT5G28320, AT5G28420, AT5G28560, AT5G28690, AT5G28740, AT5G28885, AT5G28910,
AT5G28920, AT5G32440, AT5G33300, AT5G35160, AT5G35320, AT5G35450, AT5G35460, AT5G35470, AT5G35475, AT5G35870, AT5G35960, AT5G36228, AT5G36230, AT5G36290, AT5G37340, AT5G37350, AT5G37400, AT5G37480, AT5G37485, AT5G37490, AT5G37540, AT5G37560, AT5G37570, AT5G37667, AT5G37670,
AT5G37890, AT5G37960, AT5G38020, AT5G38100, AT5G38760, AT5G39024, AT5G39030, AT5G39090, AT5G39120, AT5G39430, AT5G39460, AT5G39480, AT5G39535, AT5G39600, AT5G39785, AT5G39800, AT5G40080, AT5G40400, AT5G40410, AT5G40645, AT5G40855, AT5G40860, AT5G40945, AT5G40981, AT5G41380,
AT5G41470, AT5G41950, AT5G42120, AT5G42150, AT5G42170, AT5G42220, AT5G42310, AT5G42320, AT5G42405, AT5G42470, AT5G42504, AT5G42510, AT5G42560, AT5G42825, AT5G42910, AT5G43140, AT5G43440, AT5G43550, AT5G43660, AT5G43820, AT5G43822, AT5G44010, AT5G44690, AT5G44900, AT5G45060,
AT5G45170, AT5G45350, AT5G45469, AT5G45472, AT5G45630, AT5G45775, AT5G46140, AT5G46170, AT5G46300, AT5G46450, AT5G46600, AT5G46610, AT5G46900, AT5G46915, AT5G46920, AT5G46970, AT5G47060, AT5G47160, AT5G47229, AT5G47570, AT5G47830, AT5G48040, AT5G48310, AT5G48335, AT5G48440,
AT5G48480, AT5G48570, AT5G48680, AT5G48710, AT5G48760, AT5G48775, AT5G49000, AT5G49200, AT5G49210, AT5G49334, AT5G49390, AT5G49555, AT5G50050, AT5G50220, AT5G50340, AT5G50460, AT5G51055, AT5G51130, AT5G51300, AT5G51370, AT5G51440, AT5G51740, AT5G51900, AT5G52010, AT5G52090,
AT5G52150, AT5G52355, AT5G52420, AT5G52540, AT5G52760, AT5G52901, AT5G52970, AT5G53100, AT5G53110, AT5G53150, AT5G53440, AT5G53680, AT5G53710, AT5G53720, AT5G54165, AT5G54560, AT5G54820, AT5G54910, AT5G54940, AT5G55450, AT5G55610, AT5G55840, AT5G55893, AT5G55970, AT5G55980,
AT5G56480, AT5G56570, AT5G56670, AT5G56700, AT5G56920, AT5G57100, AT5G57210, AT5G57250, AT5G57460, AT5G57480, AT5G57747, AT5G57750, AT5G57760, AT5G57860, AT5G58110, AT5G58420, AT5G58480, AT5G58510, AT5G58520, AT5G58530, AT5G58790, AT5G58800, AT5G59130, AT5G59250, AT5G59610,
AT5G59900, AT5G60090, AT5G60130, AT5G60150, AT5G60160, AT5G60170, AT5G60260, AT5G60590, AT5G60700, AT5G60800, AT5G60963, AT5G60964, AT5G61190, AT5G61340, AT5G61510, AT5G61820, AT5G61830, AT5G61990, AT5G62030, AT5G62200, AT5G62360, AT5G62620, AT5G62730, AT5G62910, AT5G62950,
AT5G63195, AT5G63200, AT5G63225, AT5G63290, AT5G63940, AT5G64170, AT5G64180, AT5G64395, AT5G64400, AT5G64572, AT5G64640, AT5G64830, AT5G64950, AT5G65030, AT5G65480, AT5G65660, AT5G65687, AT5G65900, AT5G66052, AT5G66080, AT5G66090, AT5G66150, AT5G66470, AT5G66500, AT5G66816,
AT5G67040, ATA1, ATB' GAMMA, AtCDC48B, AtCDC48C, ATCSLB05, ATE1, ATECP31, ATERDJ3A, ATHSP22.0, ATHXK4, AtLEA4-1, ATN, ATOZI1, ATPUP13, ATRZ-1A, ATS9, ATX1, AUD1, BAG5, BAG6, BAM1, BBX17, bbx23, BES1,
BETA-UP, BETAG4, BGAL9, BGLU10, BGLU18, BGLU7, BHLH92, BI1, BIL4, BIOF, BOB1, BPC6, BRIZ2, BSL2, BSM, BT3, BTI1, BTI2, BUD2, BZIP28, BZIP49, bZIP58, BZO2H1, BZR1, CA1,
CAD2, CAD3, CAD5, Cand1, CAT2, CAX4, CCD1, CCP1, CDC48, CDC48B, CDKC;1, CDSP32, CDT1A, CEN2, CER7, CFIM-25, CHC1, CHL, CHL-CPN10, ChlAKR, CHR11, CHUP1, CHX2, CHX6B, CIPK12,
CIPK15, CIPK7, CKB3, ckl4, CKL6, CKX6, CLC-F, CLE27, CLPB3, CLPB4, CLPR4, CLPS5, CLV3, CML37, CMT3, CNBT1, CNGC14, CNGC16, CNGC9, COBL10, COBL2, COPT6, COR413-PM2, COX19-2, CP12-2,
cpHsc70-1, cpHsc70-2, CPK19, CPK32, CPL4, CPN10, CPN20, CPN60A, Cpn60beta2, Cpn60beta3, CPSUFE, cPT1, CPZ, CR88, CRK12, CRK31, CRK39, CRR1, CTF7, CUTA, CW7, CXXS2, CYCB1;4, CYCB2;2, CYCB3;1,
CYCD1;1, CYP704A2, CYP704B1, CYP705A13, CYP705A8, CYP714A2, CYP71A26, CYP71B2, CYP71B21, CYP71B28, CYP71B29, CYP71B34, CYP71B4, CYP72A8, CYP735A1, CYP735A2, CYP81D11, CYP81D8, CYP94B2, CYP94B3, CYP96A2, CYP97A3, CYTC-2, D2HGDH, DAR6,
DAZ3, DDB1A, DDB1B, DEG1, DEG14, DER1, DER2.1, DGAT2, DGD2, DHAR1, DIC3, DIP2, DOT2, DRB3, DREB19, DREB2A, DREB2B, DRG1, DRP4A, DRT111, DRT112, DSEL, DSK2, DTX1, DVL21,
EB1C, EBF2, ECA2, ECT2, EDA1, EDA14, EER5, EGL3, EGY3, EIF3C, EIN4, EIP9, ELI3-2, ELIP1, ELIP2, EMB1241, emb1688, EMB1789, EMB2107, emb2184, EMB2219, EMB2247, emb2444, EMB2719, EMB2753,
EMB3120, EMB3141, EMP1, ENDO3, ENODL11, ENODL16, ENODL17, ENODL5, ENODL7, EPF2, EPR1, ER-ANT1, ERD15, ERD7, ERF1-3, ERF5, ERG28, ESD4, ESP3, ETFBETA, EXL7, EXO70B1, EXO70B2, EXO70H4, EXO70H5,
EXO70H6, EYE, FAR4, FaTA, FBA6, FBA8, FC2, FD1, FER2, FER3, FER4, Fes1A, FH, FIB, FIB1, FIB2, FKD1, FLA1, FLP, FPF1, FPS1, FRS3, FRS7, ftsh10, FTSH12,
ftsh4, FTSH6, FUM1, FUS5, FUT12, G6PD6, GA2OX4, GA3, GAE2, GAE6, GAMMA CA1, GAMMA-TIP, GAPC1, GAPC2, GAUT12, GBF4, GC1, GDPD3, GDPD4, GDU6, GER1, GFA2, GFAT, GI, GILP,
GL3, GLB1, GLR1.1, GLR2.1, GLR2.7, GLYR2, GNA1, GolS1, GolS2, GolS4, GORK, GR1, GRF7, GRIK1, GRP4, GSL05, GSTF6, GSTF7, GSTU2, GSTU5, GTB1, GulLO4, GUS2, GXM2, HAG2,
HAL3A, HAP2, HB-7, HB-8, HB20, HB53, HCF173, HD2C, HDA05, HDA08, HDA15, HDS, HIK, HINT3, HIP1, HIPP20, HIT3, HMA2, HMA3, Hop2, Hop3, HOS15, HRD, HSA32, HSBP,
HSC70-1, HSD3, HSF A4A, HSF4, HSFA1D, HSFA2, HSFA7A, HSL2, HSP101, HSP17.4, HSP17.6A, HSP17.6II, HSP18.2, HSP23.6-MITO, HSP60, HSP70, Hsp70-15, Hsp70-2, Hsp70b, HSP81-2, HSP81-3, Hsp89.1, HSP90.1, HTB4, HTB9,
HVA22C, HVA22J, HVT1, IAA31, IDD2, IDH-V, IKU2, ILL2, IMS2, iPGAM2, IQD31, ISI1, J2, J3, JAZ10, KAPP, KAT2, KCO3, KCS13, KCS15, KCS19, KEA6, KIN1, KTI1, KUP7,
LAC11, LACS8, LATE, LBD26, LBD39, LBD7, LCAT3, LCR37, LCR55, LCR56, LCR61, LCR85, LCV1, LCV3, LEJ1, LGT8, LHCA1, LHCB4.2, LIL3:2, LIS, LON1, LOS2, LPLAT2, LrgB, LRL3,
LRX3, LSM1B, LSU2, LTP3, LTP4, LUL2, MAC5A, MAC5B, MAP1D, MAP70-3, MAPR4, MBF1C, MC6, MCD1, MCM5, MCM8, MED19A, MEE49, MEE50, MEE8, MEF19, MEF7, MEK1, MES12, MFDX2,
MGT2, MGT3, MGT7, MGT9, MINE1, MIPS2, MIR156h, MIR166c, MIR167a, MIR169c, MIR172a, MIR395d, MIR396b, MIR398c, MIR447c, MIR781a, MIR826a, MIR828, MIR843, MIR850, MIR863, MIRO2, MK, MKP2, MKS1,
MLH1, MLO5, MLP328, MLP329, MNS3, MO1, MORF1, MOS7, MPK12, MPL1, MSH1, MSH3, MSH7, MSL5, MSRB7, MSRB8, MST1, MT2A, mtACP2, MTHSC70-2, MTO3, MYB119, MYB122, MYB32, MYB3R2,
MYB53, MYB61, MYB65, NAC012, NAC016, NAC024, NAC044, NAC065, NAC069, NAC2, NADP-ME1, NATA1, NdhO, NdhS, NDPK2, NEK6, NF-YA5, NF-YB13, NFXL2, NHX2, NHX3, NIA1, NIC2, NIP7;1, NLP1,
NLP7, NOXY38, NRAMP6, NRPB1, NRPB8A, NRPD7, NRT1:2, NTMC2T5.1, NTMC2T5.2, NTMC2T6.1, NUDT12, NUDT9, NUP155, OBE1, OBF5, OCT6, OFP4, OLEO1, ORG1, ORS1, OTLD1, OTP81, PAB1, PAB6, PAO2,
PAP1, PAP16, PAP17, PAP19, PAP24, PARC6, PARG2, PBG1, PCL1, PCNA1, PCNA2, PDE345, PDF1.3, PDLP8, PDX1.2, PEX11C, PEX3-1, PEX7, PFA-DSP4, PFK3, PGGT-I, PGK, PGLP2, PGM3, PHB2,
PHB3, PHO1, Phox2, PHS1, PHT1;4, PHT1;5, PHT1;6, PHT1;8, PHT1;9, PHYA, PHYE, PI4K GAMMA 7, PIF4, PIP1A, PIP1B, PIP2B, PIR121, PIRL9, PKT3, PLA-I{beta]2, PLA2-DELTA, PLMT, PLSP1, PMDH2, PMEI5,
PMSR4, PMZ, PNM1, PNP-A, PnsB1, POD1, PP2-A1, PP2-B1, PP2A-3, PP2C52, PP2CG1, PPa6, PPAN, PPDK, PPT1, PRE5, PREP1, PREP2, PRF3, PRK4, PRN, PROPEP5, PRORP1, PRP39, PRP40C,
PRR7, PRR9, PSAD-1, PSAF, PSAG, PSBO2, PSBW, PSK4, PSK6, PTAC17, PTAC7, PTEN1, PTR5, PUM12, PUM14, PUM24, PUP12, PUR ALPHA-1, PUX5, PWP2, PYD1, QWRF7, QWRF9, RAB18, RAB7A,
RABA2b, RABA4a, RABB1a, RABG3B, RAC3, RALFL10, RALFL14, RALFL17, RANBP1, RAP2.2, RBCS3B, RBL13, RBP47B, RBR1, RCA, RD28, REF6, REM1, REP, RER1B, RGLG1, RGP4, RGTA2, RH39, RHA1,
RHC1A, RHC2A, RHL2, RHL41, RHM3, RIC1, RIN3, RIP5, RLK902, RLP30, RNR1, ROC1, ROF1, ROPGEF1, ROPGEF12, ROPGEF14, ROPGEF9, RP2, RPB5E, RPH1, RPL10B, RPL12-B, RPL27, RPL34, RPN12a,
RPN1B, RPP13, RPS18C, RPS2, RPS4, RPT2b, RRC1, RS27A, RTFL15, RTFL20, RTFL4, RTFL7, RUB3, RUG1, RUS5, SAC3C, SAF1, SAP10, SAUR27, SAUR28, SAY1, SBH1, SBI1, SBPASE, SBT3.12,
SCI1, SCL14, SCL3, SCL33, SCPL11, SCRL22, SCRL4, SDG2, SDG37, SDH1-2, SDH2-2, SDH4, SDR1, SDT, SEC22, SEC5A, SEC6, SEP2, SGP2, SGT1A, SHA1, SHB, SHN2, SIC, SK14,
SK15, SK18, SK19, SKIP16, SKIP3, SKIP4, SKIP5, SKP2A, SKS1, SLAH2, SLP1, SLP3, SMAP1, smB, SMC6A, SNL1, SNRK2.2, SNRK2.3, SOB3, SOL1, SOT7, SPDS3, SPL3, SPP, SPPA,
SPPL2, SPX2, SQN, SR30, SR34b, SR45a, SRF3, SRF6, SS2, ST2B, STI, STN8, STOMAGEN, STP11, STP7, STR18, STY2, STY46, SUC1, SUC5, SUS2, SUS3, SUS4, SUS6, SUVH1,
SUVR4, SWC2, SWEET10, SYN1, SYNC1, SYTD, SZF1, TAA1, TAC1, TAF4, TAF4B, TAF7, TAG1, TAP46, TBL43, TBL45, TBL5, TCP1, TCP9, TEL1, TET10, TGA6, THA2, TIL, TIL2,
TIM17-1, TIM23-2, TIN1, TIP, TIP3;1, TLP4, TLP8, TMAC2, TMN7, TO2, TOC64-III, TOC75-III, TOC75-IV, TOM22-I, TOM7-2, TOPP1, TPK4, TPPC, TPR2, TPR5, TPR8, TPX1, TRANS11, TRM11, TRM14,
TRM18, TRS120, TRX z, TTL, TTL4, TUA6, TUF, TXR1, U2A', U2AF35B, UBC11, UBC17, UBC2, UBC33, UBL5, UBP25, UCNL, UGE2, UGLYAH, UGP2, UGT73B2, UGT74D1, UGT84A3, UKL4, UMAMIT38,
UMAMIT7, UNE1, UNE14, UPL2, URED, USPL1, UVR3, UXS3, VAMP724, VAMP726, VAR1, VDAC4, VIIIB, VIM1, VIN3, VIP2, VIP3, VMA10, VOZ2, VPS26B, VPS28-2, VPS46.2, VTI13, WAK4, WAVH2,
WDR55, WEB1, WHY1, WIH2, WIN2, WOX5, WRKY32, WRKY58, WRKY9, WUS, XCT, XIJ, XRCC3, XXT3, YAO, YSL4, ZAT6, ZAT7
